Organism: Rattus norvegicus
Source: Rat Genome Database disease ontology annotations
Evidence codes: ISO sequence orthology

Genes annotated directly (13):
- Klhl40 (kelch-like family member 40): ISO from ClinVar PMID:23746549
- Atp8a2 (ATPase phospholipid transporting 8A2): ISO from ClinVar
- Obsl1 (obscurin like cytoskeletal adaptor 1): ISO from ClinVar PMID:19481195
- Usp14 (ubiquitin specific peptidase 14): ISO from ClinVar PMID:25741868
- Evc (EvC ciliary complex subunit 1): ISO from ClinVar PMID:25741868
- Crebbp (CREB binding lysine acetyltransferase): ISO from ClinVar PMID:25741868
- Hoxd10 (homeo box D10): ISO from OMIM; ISO from ClinVar PMID:25741868
- Bicd2 (BICD cargo adaptor 2): ISO from ClinVar PMID:25741868
- Arx (aristaless related homeobox): ISO from ClinVar PMID:25741868
- Ddx3x (DEAD-box helicase 3, X-linked): ISO from ClinVar PMID:25741868
- Asxl1 (ASXL transcriptional regulator 1): ISO from ClinVar PMID:16412590
- Klhl7 (kelch-like family member 7): ISO from ClinVar PMID:27392078
- Arid1a (AT-rich interaction domain 1A): ISO from ClinVar PMID:23097632

Disease: congenital vertical talus
A connective tissue disease characterized by dislocation of the talonavicular joint with vertical orientation of the talus and rigid dorsal dislocation of the navicular, equinus deformity of the calcaneus, abduction deformity of the forefoot, and contracture of the soft tissues of the hind- and mid-foot that has material basis in heterozygous mutation in the HOXD10 gene on chromosome 2q31.1.
Identifier: DOID:0111568
Synonyms: Charcot-Marie-Tooth Disease, Foot Deformity of; congenital convex foot; congenital rocker-bottom foot; CVT; HOXD10-RELATED DISORDER; pes valgus, congenital convex
Parent terms: is a autosomal dominant disease; is a Charcot-Marie-Tooth disease; is a connective tissue disease; is a Congenital Foot Deformities
